ZBTB8B (zinc finger and BTB domain containing 8B)
Homo sapiens, ChEA3 tissue library, innate immunity

Content: genes co-expressed with the factor in samples of this tissue

Co-expressed genes (300):
PGM5P2, MCF2L2, SPINK9, KCNJ6, CHST6, SAG, RPS6KA5, ASB3, ZC3H8, MAB21L3, CA5A, CYP3A5, RIMS2, ZBTB8A, HNRNPA1P54, CRPPA, GCNT3, GSTO2, TBC1D8B, ZNF829, SCRG1, FAM221A, CHST12, RIC8B, ZBTB25,
FAM107A, ZNF280B, EXPH5, GSDMB, GEMIN6, AC073065.3, MYLK3, PLA2R1, PCDHB1, RBM22P2, SRGAP1, RP11-229P13.2, RASEF, DCD, SLC24A2, PGBD4, GJD2, NPFFR1, GPLD1, SPIRE2, NEK5, RP5-994D16.11, ZNF835, ZNF891, RP11-111M22.2,
SPP2, FBXL18, NAALADL2, CEP41, SPATA17, RNFT2, SIX3, REXO1L1P, PPIAL4G, AC006509.7, CIBAR1P2, PLAG1, ADAMTSL3, CPEB1, ZNF527, FRK, RP11-307A17.2, NMD3, SLC35A3, RAD54L2, ZNF397, CFAP54, ANKS1B, ZNF462, COL8A1,
MGAT4C, CDH19, SCYL3, DEPDC4, SLC13A5, NEUROD1, INPP5F, ETFBKMT, FAM228B, ZNF26, TOGARAM2, EYA1, OSBPL6, SLC9A4, DPP6, SULT1B1, ARID5B, ZNF546, WDR31, POTEC, RP11-93O17.2, KLRD1, TRMT9B, CTD-2062F14.2, PRRT2,
RNF152, MANSC1, BTBD9, RP11-324H7.1, TRIML2, OR9Q1, SKINT1L, AC008565.1, GOLGA6L2, TRIM73, AC004386.4, TMEM212, RP11-38O23.4, FGF13, SYT14, PLPP2, CFAP74, ARHGEF26, SLC3A1, DNAL1, ATP10B, MS4A2, GABBR2, GDPGP1, RP11-24B13.2,
HLA-V, CNKSR3, SHISA2, RP11-350O14.18, PRSS27, ERBB3, RHD, TMTC3, TCF23, ZNF70, HERC2P8, SHOX, EEF1A1P31, GRAMD4P3, TRIM72, MGA, Z97634.3, CCDC122, RP5-928E24.4, MINAR2, CFAP92, ADAM32, AFG2A, PKD1L2, AC156455.2,
PTPN14, HERC2P5, CMB9-22P13.1, PLD5, CLDN11, GUSBP3, FSIP2, NOS1, MYO15A, PCDHA5, HEPACAM, IRAK1BP1, TMPRSS4, TTC19, RNF215, MROH7, CDIN1, TMEM45A, PDE10A, METTL21A, LIPH, CTD-2521M24.4, CNDP1, MARVELD2, HOXB13,
TTLL5, CACNA1A, RP11-354K4.1, RP11-358L22.2, NOPCHAP1, ALG14, RP11-628J14.1, ZNF665, KCNE4, FANCD2, AC008914.1, METTL8, AC008132.13, WFDC1, DNASE1, ANK3, RPS3AP46, CCBE1, CFAP69, NAV3, BMPR1B, LMOD3, H4C15, KIR3DX1, H2BC26,
GYG2P1, MECOM, MARCKSL1P2, RP11-484L7.1, ATAD3C, FGF8, COL28A1, SRRM4, SHROOM4, ZNF442, CLDN4, RILPL1, KPNA5, TYRO3, ZNF426, SLC4A5, MMS22L, ZNF793, EFCAB12, CDC27P1, PRKAR2A, RP11-578F21.4, EFCAB11, MARVELD3, WDR43,
SCN2B, HERC4, AL023875.1, LETM1, ABCC9, SHH, LRRC74BNL, NHSL1, CDKL5, IGSF9, ANXA8L1, HTN1, GOLGA6L22, WTIP, TSPAN10, PDZD8, MIPOL1, KSR2, CYP4F8, C2CD3, KCNH5, SLC4A1, GNRHR2, FBXO15, CYB5R5,
TFAP4, DIP2C-AS1, KB-1980E6.2, KIF6, ZNF688, SACK1F, GTF2IRD2, SLC35E3, RP11-814E24.1, ZNF268, C4orf36, AARD, LIX1, ELAPOR1, ANKRD30B, CCDC169, UBXN6, WDPCP, ZDHHC15, AC009060.1, MC2R, EFHC1, LCLAT1, MRPS23, ORC4,
KAT7, RP11-749H20.3, SLC25A16, RP11-451G4.2, KLK2, ZNF383, ZSCAN30, FAM241A, SLC35G5, RPAP2, RIC3, SENP5, CATSPERG, CYP46A1, FLRT2, PDE4C, MOGAT3, U2AF1L4, NANOG, C15orf40, COG8, EML6, COMP, HYKK, CNOT7
